myopathy, lactic acidosis, and sideroblastic anemia 2
Saccharomyces cerevisiae S288C, Alliance of Genome Resources disease annotations

A myopathy, lactic acidosis, and sideroblastic anemia characterized by marked phenotypic variablity in time of onset and severity of symptoms that has material basis in homozyous or compound heterozygous mutation in YARS2 on 12p11.21.

Identifier: DOID:0111186
Synonyms: MLASA2; YARS2-RELATED CONDITION; YARS2-RELATED DISORDERS
Parent terms: is a myopathy, lactic acidosis, and sideroblastic anemia
Evidence codes: IEA electronic annotation

Associated genes (1):
- MSY1 (tyrosine--tRNA ligase MSY1): implicated via orthology, IEA based on YARS2 (Hsa)
